Organism: Homo sapiens
Source: Harmonizome dataset Reactome Pathways 2014
Set type: pathway

Genes (14):
- BANF1 (barrier to autointegration nuclear assembly factor 1)
- CCR5 (C-C motif chemokine receptor 5)
- CD4 (CD4 molecule)
- CXCR4 (C-X-C motif chemokine receptor 4)
- FEN1 (flap structure-specific endonuclease 1)
- HMGA1 (high mobility group AT-hook 1)
- KPNA1 (karyopherin subunit alpha 1)
- LIG1 (DNA ligase 1)
- LIG4 (DNA ligase 4)
- PPIA (peptidylprolyl isomerase A)
- PSIP1 (PC4 and SRSF1 interacting protein 1)
- XRCC4 (X-ray repair cross complementing 4)
- XRCC5 (X-ray repair cross complementing 5)
- XRCC6 (X-ray repair cross complementing 6)

Gene list: Early Phase of HIV Life Cycle
Link: http://www.reactome.org/PathwayBrowser/#/R-HSA-162594
